Organism: Mus musculus
Source: Mouse Genome Informatics, Mammalian Phenotype annotations of single-gene genotypes

Genes whose perturbation gives this phenotype (4):
- Agtr2 (angiotensin II receptor, type 2): Agtr2<tm1Tin>/Y PMID:19033539; Agtr2<tm1Tin>/Agtr2<tm1Tin> PMID:19033539
- Cftr (CF transmembrane conductance regulator): Cftr<tm1Bay>/Cftr<tm1Bay> PMID:7505691
- Ift88 (intraflagellar transport 88): Ift88<Tg737Rpw>/Ift88<Tg737Rpw> PMID:10804177; Ift88<Tg737Rpw>/Ift88<tm1Rpw> PMID:10804177
- Slc39a5 (solute carrier family 39 (metal ion transporter), member 5): Slc39a5<tm1.1Gka>/Slc39a5<tm1.1Gka> PMID:24303081

Phenotype: pancreatic acinar cell atrophy
acquired diminution of the pancreatic acinar cells associated with wasting as from death and reabsorption of cells, diminished cellular proliferation, decreased cellular volume, pressure, ischemia, malnutrition, reduced function or malfunction, or hormonal changes
Identifier: MP:0009150
Parent terms: is a abnormal pancreatic acinar cell morphology; is a pancreas atrophy
